# ZNF471 (zinc finger protein 471)

Organism: Homo sapiens
Source: ChEA3 tissue library, lymphatic
Content: genes co-expressed with the factor in samples of this tissue

Co-expressed genes (300):
INTU, CLN5, NOPCHAP1, NXNL2, CCDC169, MCF2L2, LCLAT1, MYLK3, TIGD1, ZDHHC15, FBXO15, B4GALNT2, FRK, POU5F2, GADL1, ADAM32, RP11-484L7.2, LHFPL5, FGF13, ZNF670-ZNF695, HNRNPA1P54, CCDC125, ERVW-1, SPTLC3, GSTO2,
EFCAB3, CFAP69, CCDC30, ZNF37A, MBD5, BRWD1, RPAP2, SMAD2, RP11-124L9.2, CCDC144BP, EFHC1, TAS2R30, TMC2, KCNV1, SRD5A1, SHOC1, BIRC6, SHISA9, EPPIN, VPS13D, ASH1L, POTEC, ZBTB20, ALPK1, FAM228B,
TPH2, KMT2C, CSPG4P12, OLA1P3, TPRXL, MKLN1, KIAA1328, PCDHA4, ACOT11, STK33, UNC80, PEAK1, CTD-2554C21.2, AC008072.1, TMEM212, GALR1, AKR1B15, CYB5R4, ARHGAP5, CYB5R5, ZNF493, CYP46A1, SPATA17, TRAPPC3L, TECRL,
WTIP, MTRFR, VPS13B, ERCC6L2, AKAP9, EPPK1, SHPRH, KIAA2012, CCDC144A, CHD9, RREB1, INTS6, FER, MIPOL1, PDE6A, TMEM14EP, RC3H1, EYS, AGO3, TNRC6B, ZNF451, RPS4XP5, GDAP2, ZNF445, RP11-455G16.1,
ZNF652, USP34, BLTP1, PURA, SNX13, CORIN, PSD3, WDFY3, PCNX1, RP11-536C10.3, VPS13A, RALGAPA1, SYNE2, MON2, HTN3, ZEB2, VPS13C, RP11-307A17.2, LPP, TEX35, CCDC122, RP11-453N18.1, SYNE1, POU2F1, FAM241A,
YAF2, SZT2, ALG11, SOD2, FSIP2, HTN1, TTC7B, SMG1, ZNF562, BAZ2B, WDPCP, HYKK, TET2, RP11-9J18.1, PIKFYVE, MYCBP2, SLC16A7, ZC3H11D, FBXL4, CDKL5, SULT1B1, SPECC1, AVL9, FNIP1, CCDC90B,
CHRM5, AL023806.1, MAB21L3, DELEC1, ATP5F1AP10, FRYL, DICER1, TBC1D32, SETX, ZBTB37, SLC35E3, LINC02898, JMJD1C, L2HGDH, RP11-1264N5.1, SFT2D2, ZNF788P, NAV3, TBCAP2, ADGB, CEP350, GLB1L3, INSR, DMXL1, ZNF470,
RP11-673D15.7, KCNJ6, TMEM182, ZNF141, RELCH, TBCK, SMCHD1, UBR4, MED13, IFNK, PLXNC1, ATXN3, LCN15, RICTOR, ATP9B, CPEB4, USF3, ZNF460, SLC5A12, ADAMTSL3, PATE4, CHP2, USP15, ZNF611, REV3L,
MTRNR2L1, TTC34, ORC4, ANKRD36, NF1, ZNF675, ZNF552, SLC14A2, RGR, NIPBL, DOCK8-AS1, COA1, EFCAB6, RP11-454F8.2, C9orf72, MPV17L, RP11-848G14.5, NPAP1, SPATA6L, ZNF814, ADGRE2, SCAND3P1, CFLAR, TTC21B, CNNM2,
SON, ARF1P2, ASTN2, DLEU1, DDHD1, BRD10, SPATA1, FOXL2NB, GK5, PUS7L, SMG1P3, PCDH7, PPP5D1P, OR5BP1P, IGFL4, STAB2, EFCAB5, FAM151B, ZBTB41, RP11-124L9.1, FAM135A, PCDH17, ARID1B, ZNF148, RP3-521E19.3,
GOLGB1, INO80D, ZZEF1, AC003989.4, RNF169, NRDE2, CTD-2540L5.9, MYO9A, ZNF26, DPY19L2P2, ALMS1, CAPS2, CSNK1G2P1, RP11-274B21.1, RP11-712L6.8, ASB4, NWD1, RP11-108A14.2, XRN1, RP11-185O21.1, IGF2R, RAB11FIP1P1, ATP5PDP4, RP11-115P21.1, SIMC1,
ZNF506, FAM47E, RP11-10O17.1, NHLRC2, RAD51B, NBPF19, TUT7, DOCK7, NEGR1, IYD, CEP295, TEX9, RP11-386I23.1, DIP2B, RP11-93M12.1, C2orf81, TRIM72, ZNF407, GPATCH2, UBN2, RP11-176H8.1, ATP10B, BPIFA3, ACBD7, RP11-648L3.1
